# USP22

Organism: Homo sapiens
Source: miEAA, NPInter precursor

microRNAs (2):
- hsa-mir-196a-2
- hsa-mir-320a
